# gnai2

Organism: Homo sapiens
Source: Harmonizome dataset GeneRIF Biological Term Annotations
Set type: biological term
Association: gene-biological term associations from literature-supported statements describing functions of genes
Measurement: association by literature curation

guanine nucleotide binding protein (G protein), alpha inhibiting activity polypeptide 2. The protein encoded by this gene is an alpha subunit of guanine nucleotide binding proteins (G proteins). The encoded protein contains the guanine nucleotide binding site and is involved in the hormonal regulation of adenylate cyclase. Several transcript variants encoding different isoforms have been found for this gene. [provided by RefSeq, Sep 2013] (NCBI Entrez Gene Database, 2771)

Genes (4):
- GNAI2 (G protein subunit alpha i2)
- MIR138-1 (microRNA 138-1)
- MIR138-2 (microRNA 138-2)
- SP1 (Sp1 transcription factor)
